Organism: Saccharomyces cerevisiae
Source: YeastEnrichr library GO Cellular Component 2018
Set type: genes annotated to a Gene Ontology cellular component

Genes (21):
BCP1 CDC14 CDC31 CLB1 CLB2 CLB3 CLB4 CLB5 CLB6 CLN1 CLN2 CLN3 ESP1 IPL1 NUP2 SPC97 SPC98 STU2 TUB4 YRB1 YRB2

Gene set: centrosome (GO:0005813)
